autophagosome membrane docking
Rattus norvegicus, Gene Ontology annotations

The initial attachment of an autophagosome membrane to a target membrane, mediated by proteins protruding from the membrane of the vesicle and the target membrane. Docking requires only that the two membranes come close enough for these proteins to interact and adhere.

Identifier: GO:0016240
Synonyms: autophagic vacuole docking
Parent terms: is a organelle localization by membrane tethering; part of autophagosome maturation
Aspect: biological process
Evidence codes: IBA biological aspect of ancestor; IEA electronic annotation; ISO sequence orthology; ISS sequence or structural similarity

Genes annotated directly (4):
- Vamp8 (vesicle-associated membrane protein 8): involved in, ISO
- Stx17 (syntaxin 17): involved in, IEA; ISO
- Snap29 (synaptosome associated protein 29): involved in, ISO
- Atg14 (autophagy related 14): involved in, IBA; IEA; ISO

Genes annotated directly: involved in, ISS; ISO (5):
- Atp2a2 (ATPase sarcoplasmic/endoplasmic reticulum Ca2+ transporting 2)
- Calm1 (calmodulin 1)
- Calm2 (calmodulin 2)
- Calm3 (calmodulin 3)
- Vmp1 (vacuole membrane protein 1)
